# gamma ray resistance: decreased

Organism: Nakaseomyces glabratus CBS 138
Source: Candida Genome Database phenotype annotations

The level of resistance to gamma radiation.

Genes whose perturbation gives this phenotype (1):
- KRE29 (Smc5-Smc6 complex subunit KRE29): null, haploid, classical genetics PMID:16775745
